Organism: Mus musculus
Source: miEAA, miRTarBase mature

microRNAs (19):
- mmu-miR-3473d
- mmu-miR-3097-3p
- mmu-miR-204-5p
- mmu-miR-3064-5p
- mmu-miR-667-3p
- mmu-miR-211-5p
- mmu-miR-1264-3p
- mmu-miR-1905
- mmu-miR-544-5p
- mmu-miR-129-1-3p
- mmu-miR-129-2-3p
- mmu-miR-362-3p
- mmu-miR-3087-3p
- mmu-miR-881-3p
- mmu-miR-674-5p
- mmu-miR-3085-3p
- mmu-miR-343
- mmu-miR-717
- mmu-miR-329-3p

microRNA set: Comt
